Organism: Aspergillus nidulans FGSC A4
Source: Gene Ontology annotations
Aspect: cellular component
Evidence codes: IBA biological aspect of ancestor; IEA electronic annotation

Genes annotated directly (3):
- ANIA_05857 (putative phospholipid metabolism enzyme regulator): part of, IBA
- ANIA_07314 (phosphatidylinositol-3,5-bisphosphate 5-phosphatase): part of, IEA
- ANIA_10682 (VAC14 family protein): part of, IBA; IEA

GO term: PAS complex
A phosphatidylinositol kinase complex that contains a phosphatidylinositol-3-phosphate 5-kinase subunit (Fab1p in yeast; PIKFYVE in mammals), a kinase activator, and a phosphatase, and may also contain additional proteins; it is involved in regulating the synthesis and turnover of phosphatidylinositol 3,5-bisphosphate. In mammals the complex is composed of PIKFYVE, FIG4 and VAC14. In yeast it is composed of Atg18p, Fig4p, Fab1p, Vac14p and Vac7p.
Identifier: GO:0070772
Parent terms: is a transferase complex, transferring phosphorus-containing groups; is a membrane protein complex; part of vacuolar membrane
